regulation of alternative mRNA splicing via spliceosome
Mus musculus, miEAA, miRPathDB GO Biological process mature

microRNAs (5):
- mmu-miR-100-3p
- mmu-miR-128-3p
- mmu-miR-186-5p
- mmu-miR-203-3p
- mmu-miR-7085-3p
